GO term: phosphoprotein phosphatase activity
Species: Danio rerio
Database: Gene Ontology annotations
Description: Catalysis of the reaction: a phosphoprotein + H2O = a protein + phosphate. Together with protein kinases, these enzymes control the state of phosphorylation of cellular proteins and thereby provide an important mechanism for regulating cellular activity.
Identifier: GO:0004721
Synonyms: phosphoprotein phosphohydrolase activity; protein phosphatase activity
Parent terms: is a phosphatase activity; is a catalytic activity, acting on a protein
Child terms with annotated genes: protein serine/threonine phosphatase activity (75); protein tyrosine phosphatase activity (103); protein tyrosine/serine/threonine phosphatase activity (74); protein tyrosine/threonine phosphatase activity (6); MAP kinase phosphatase activity (15)
Aspect: molecular function
Evidence codes: IBA biological aspect of ancestor; IDA direct assay; IEA electronic annotation; ISS sequence or structural similarity

Genes annotated directly (11):
- ssh1b (slingshot protein phosphatase 1b): enables, IBA; IEA
- ctdspl2a (CTD (carboxy-terminal domain, RNA polymerase II, polypeptide A) small phosphatase like 2a): enables, IBA
- cdc25d (cell division cycle 25 homolog d): enables, IDA PMID:17969147
- ctdnep1b (CTD nuclear envelope phosphatase 1b): enables, ISS
- ppm1f (protein phosphatase, Mg2+/Mn2+ dependent, 1F): enables, IDA PMID:19527677
- dusp5 (dual specificity phosphatase 5): enables, IBA
- ctdnep1a (CTD nuclear envelope phosphatase 1a): enables, ISS
- ppm1h (protein phosphatase, Mg2+/Mn2+ dependent, 1H): enables, ISS
- ctdspl2b (CTD small phosphatase like 2b): enables, IBA
- ssh2a (slingshot protein phosphatase 2a): enables, IBA; IEA
- ssh2b (slingshot protein phosphatase 2b): enables, IBA; IEA

Genes annotated directly: enables, IEA (34):
ublcp1, ssu72, ptpn22, dusp19b, ptpra, ppef2a, ppm1na, gak, tns1b, cdkn3, tns1a, tns2a, ppm1g, ssh1a, si:ch211-203d1.3, ppp5c, ppm1ab, ptenb, ptpn12, tns2b, dusp7, tns3.2, zgc:158345, ptpmt1, ppm1bb,
dnajc6, ptpn18, ptprk, ppm1aa, ppef1, ptena, ppp1cbl, ppef2b, ppp1cb

Further genes annotated to more specific terms (112):
- ppm1j (protein phosphatase, Mg2+/Mn2+ dependent, 1J)
- ptpn4b (protein tyrosine phosphatase non-receptor type 4b)
- mtmr14 (myotubularin related protein 14)
- ilkap (ILK associated serine/threonine phosphatase)
- ppp3ccb (protein phosphatase 3, catalytic subunit, gamma isozyme, b)
- cdc14b (cell division cycle 14B)
- dusp22b (dual specificity phosphatase 22b)
- ppp3cca (protein phosphatase 3, catalytic subunit, gamma isozyme, a)
- ppp2r1ba (protein phosphatase 2, regulatory subunit A, beta a)
- eya4 (EYA transcriptional coactivator and phosphatase 4)
- mtmr2 (myotubularin related protein 2)
- dusp10 (dual specificity phosphatase 10)
- mtmr1b (myotubularin related protein 1b)
- ptprna (protein tyrosine phosphatase receptor type Na)
- cpped1 (calcineurin like phosphoesterase domain containing 1)
- ca16b (carbonic anhydrase XVI b)
- acp1 (acid phosphatase 1)
- ptprjb.1 (protein tyrosine phosphatase receptor type Jb, tandem duplicate 1)
- ptpn9b (protein tyrosine phosphatase non-receptor type 9b)
- phlpp1 (PH domain and leucine rich repeat protein phosphatase 1)
- cdc14ab (cell division cycle 14Ab)
- ppp2cab (protein phosphatase 2 catalytic subunit alpha b)
- ptprz1b (protein tyrosine phosphatase receptor type Z1b)
- epm2a (EPM2A glucan phosphatase, laforin)
- dusp29 (dual specificity phosphatase 29)
- ubash3ba (ubiquitin associated and SH3 domain containing Ba)
- ptprfb (protein tyrosine phosphatase receptor type Fb)
- ptprdb (protein tyrosine phosphatase receptor type Db)
- ppp1r3da (protein phosphatase 1, regulatory subunit 3Da)
- eya1 (EYA transcriptional coactivator and phosphatase 1)
- ptprb (protein tyrosine phosphatase receptor type b)
- pdp2 (putative pyruvate dehydrogenase phosphatase isoenzyme 2)
- ptprn2 (protein tyrosine phosphatase receptor type N2)
- dusp8b (dual specificity phosphatase 8b)
- cdc14aa (cell division cycle 14Aa)
- ptprnb (protein tyrosine phosphatase receptor type Nb)
- ptprr (protein tyrosine phosphatase receptor type R)
- mtmr3 (myotubularin related protein 3)
- ptprea (protein tyrosine phosphatase receptor type Ea)
- cdc25b (cell division cycle 25B)
- mtmr7b (myotubularin related protein 7b)
- ptp4a3b (protein tyrosine phosphatase 4A3b)
- ppp3ca (protein phosphatase 3, catalytic subunit, alpha isozyme)
- ptpn9a (protein tyrosine phosphatase non-receptor type 9a)
- styxl2 (serine/threonine/tyrosine interacting like 2)
- ptpn20 (protein tyrosine phosphatase non-receptor type 20)
- ptprsa (protein tyrosine phosphatase receptor type Sa)
- ptpn2a (protein tyrosine phosphatase non-receptor type 2a)
- si:ch1073-391i24.1 (si:ch1073-391i24.1)
- mtm1 (myotubularin 1)
- rpap2 (RNA polymerase II associated protein 2)
- ptpn21 (protein tyrosine phosphatase non-receptor type 21)
- ptpn3 (protein tyrosine phosphatase non-receptor type 3)
- dusp16 (dual specificity phosphatase 16)
- dusp28 (dual specificity phosphatase 28)
- ptprc (protein tyrosine phosphatase receptor type C)
- si:ch211-223p8.8 (si:ch211-223p8.8)
- ptpdc1a (protein tyrosine phosphatase domain containing 1a)
- ptprt (protein tyrosine phosphatase receptor type T)
- dusp26 (dual specificity phosphatase 26)
- pptc7a (protein phosphatase targeting COQ7 a)
- dusp19a (dual specificity phosphatase 19a)
- ptprjb.2 (protein tyrosine phosphatase receptor type Jb, tandem duplicate 2)
- ptprq (protein tyrosine phosphatase receptor type Q)
- tab1 (TGF-beta activated kinase 1/MAP3K7 binding protein 1)
- ppm1lb (protein phosphatase, Mg2+/Mn2+ dependent, 1Lb)
- ptpdc1b (protein tyrosine phosphatase domain containing 1b)
- ptprub (protein tyrosine phosphatase receptor type Ub)
- si:ch211-195b15.8 (si:ch211-195b15.8)
- ctdsp1 (CTD small phosphatase 1)
- dusp1 (dual specificity phosphatase 1)
- pgp (phosphoglycolate phosphatase)
- pald1a (phosphatase domain containing paladin 1a)
- ppp4cb (protein phosphatase 4, catalytic subunit b)
- ppm1ka (protein phosphatase, Mg2+/Mn2+ dependent 1Ka)
- ptprh (protein tyrosine phosphatase receptor type H)
- ptpn13 (protein tyrosine phosphatase non-receptor type 13)
- ubash3bb (ubiquitin associated and SH3 domain containing Bb)
- ptprz1a (protein tyrosine phosphatase receptor type Z1a)
- ptpn6 (protein tyrosine phosphatase non-receptor type 6)
- ppm1kb (protein phosphatase, Mg2+/Mn2+ dependent 1Kb)
- ctdsplb (CTD small phosphatase like b)
- ptprda (protein tyrosine phosphatase receptor type Da)
- mtmr7a (myotubularin related protein 7a)
- pptc7b (protein phosphatase targeting COQ7 b)
- dusp13a (dual specificity phosphatase 13a)
- ppp4ca (protein phosphatase 4, catalytic subunit a)
- ptprua (protein tyrosine phosphatase receptor type Ua)
- ptpn4a (protein tyrosine phosphatase non-receptor type 4a)
- dusp11 (dual specificity phosphatase 11 (RNA/RNP complex 1-interacting))
- pgam5 (PGAM family member 5, serine/threonine protein phosphatase, mitochondrial)
- si:ch1073-184j22.2 (si:ch1073-184j22.2)
- ptpn1 (protein tyrosine phosphatase non-receptor type 1)
- ppp3cb (protein phosphatase 3, catalytic subunit, beta isozyme)
- mtmr4 (myotubularin related protein 4)
- ptp4a1 (protein tyrosine phosphatase 4A1)
- ptpn5 (protein tyrosine phosphatase non-receptor type 5)
- phlpp2 (PH domain and leucine rich repeat protein phosphatase 2)
- ppm1e (protein phosphatase, Mg2+/Mn2+ dependent, 1E)
- mtmr1a (myotubularin related protein 1a)
- dusp22a (dual specificity phosphatase 22a)
- ptprfa (protein tyrosine phosphatase receptor type Fa)
- zgc:77752 (zgc:77752)
- ptpn23a (protein tyrosine phosphatase, non-receptor type 23, a)
- ptprsb (protein tyrosine phosphatase receptor type Sb)
- ptpro (protein tyrosine phosphatase receptor type O)
- ppp1cc (protein phosphatase 1, catalytic subunit, gamma isozyme)
- si:dkey-175m17.7 (si:dkey-175m17.7)
- ptprbl (protein tyrosine phosphatase receptor type B, like)
- ptpreb (protein tyrosine phosphatase receptor type Eb)
- mdp1 (magnesium dependent phosphatase 1)
- dusp3a (dual specificity phosphatase 3a)
